Gene list: HP_ABNORMAL_ADIPONECTIN_LEVEL
Species: Homo sapiens
Database: MSigDB 2026.2.Hs, Human Phenotype Ontology
Description: Abnormal adiponectin level. A deviation from the normal circulating concentration of adiponectin, a 30-kDa complement C1-related protein that is the most abundant secreted protein expressed in adipose tissue, and that plays a crucial role in the regulation of insulin sensitivity and glucose metabolism. [https://orcid.org/0000-0002-0736-9199, PMID:26221520]
Exact source: HP:0030684

Members (6):
ADIPOQ, AKT2, CIDEC, LIPE, LMNA, PCYT1A
